microRNA set: pyruvate metabolic process
Species: Mus musculus
Database: miEAA, miRPathDB GO Biological process mature

microRNAs (6):
mmu-miR-3074-2-3p mmu-miR-151-5p mmu-miR-2861 mmu-miR-1936 mmu-miR-5110 mmu-miR-697
